Kinase: MET (MET proto-oncogene, receptor tyrosine kinase)
Species: Homo sapiens
Database: KEA3, PhosphoNetworks.rawKSI library
Content: substrates found on protein microarrays (PhosphoNetworks)

Substrates (25):
GPBP1L1, CD99L2, OTUD7B, CTTN, CSRP3, UHMK1, SFMBT1, SOX10, MTA1, CHIC2, AFF4, OLIG3, RBM17, ABI2, NOC2L, PRKACA, MDFI, UBE2L3, CS, EZH1, FARS2, LIG1, RAG2, ERCC6L, NFATC4
